Organism: Homo sapiens
Source: ChEA3 tissue library, brain
Content: genes co-expressed with the factor in samples of this tissue

Co-expressed genes (300):
RP11-1281K21.3, RP11-11C20.1, AC004066.2, AC072061.2, RP11-544M22.13, RP13-1056D16.2, ABCD4, DUSP13B, RP11-310H4.6, LA16C-17H1.3, RBISP1, WI2-2334D6.1, IP6K2, GARIN5A, FNDC9, SLC10A5, CDH12, CTD-2666L21.1, HPS4, PABPN1L, CFHR4, XXBAC-BPG32J3.20, RP11-12A20.12, RP11-481H12.1, RP11-17M15.2,
KANSL3, RP11-12A20.11, PRF1, USP17L15, RP11-49G2.4, UGT1A7, LY6G5C, CYB561A3, SSX7, RP1-20I3.3, RP11-75A9.3, CTD-2542C24.9, CTC-312O10.2, NHP2P1, TMEM225, SGO1P2, BRCC3P1, EYS, ZNF398, ALPK1, TRMO, SH3RF1, FAM110B, UNC5D, KRTAP21-2,
STMN1, DPYSL2, RIMKLB, AGO1, RPL21P44, DHPS, CYP2C9, MGAT4D, STAG3L4, AC073264.6, CNN2P9, PARD6A, ANKRD13C-DT, RP11-424I3.1, RP11-749H20.3, RP11-407P18.1, AKR1B10P1, PRKY, CYCSP8, PDZRN4, NPAT, PRAMEF1, RNASEL, CDKL3, MLLT3,
STMN2, ELOA3DP, OR7E43P, RP11-119H12.3, AIMP1, AP002962.1, ATF7IP, BICD1, HTRA4, LY6G6E, RP11-484L7.2, KB-1562D12.2, SGCA, ABO, AKR1B15, LPAL2, STRIP1, RP4-673D20.6, TPMTP2, RTN4IP1, KLHL7, SLC35F1, AC008074.1, TMCC1, RP11-690D19.1,
BAZ2B, ARHGAP15, MLLT11, BRAFP1, RPL7P44, NECTIN4-AS1, ASXL3, CSNK1A1, NFIA, TRAPPC3L, DELEC1, LRRTM4, METTL22, EFCAB3, RP11-532L16.1, MAP1B, RP11-138C24.2, PPP1R14C, NXNL2, TSEN15P3, PTEN, SPATA6L, RP11-104G3.2, HENMT1, BCL11A,
CA5B, FCRL1, TECRL, TPH2, TCF4, SLC5A1, TMEM216, THAP12P9, PCDHA4, ASB3, RP11-733D4.2, RP11-213N20.1, RP1-76C18.1, ETNK1, CTB-31C7.3, CTC-455F18.3, RUNX1T1, POU2AF1, ZNF33A, RNF157, PARP15, RP11-46D6.5, RP11-453N18.1, SLFN12L, NCKAP1L,
ACSM6, AC008565.1, PHACTR2, ARID4A, RP11-153M7.3, KCNA7, AC004158.1, C6orf62, PPIP5K2, REXO1L1P, MPP3, CEP170, AMN1, ARHGAP28, CD7, LDHAL6CP, CCDC13, GS1-124K5.7, DAAM1, HTN3, RP11-277J24.1, ADH4, CTCFL, AP5S1, RP11-526A4.1,
RP11-460G11.2, KDM4A, RP11-568K15.1, HTN1, RP5-937E21.1, CFAP69, LSM10, SYNDIG1, CHP2, ANKRD36B, TRIP11, ZNF286A, C3orf70, KIR3DX1, OLA1P3, GLIPR1L2, CDH18, GRAMD4P3, CCDC200, XPR1, SRSF6, RP11-307A17.2, ASTN2, RPS6KA5, CPN2,
CASP14, HCAR1, TCEANC2, MPPED2, TUBA1A, TP53BP1, KCNJ5, SYK, RDH16, ZC2HC1A, ANKRD36C, GVINP1, RNF125, SUGT1, APELA, GOLGA2P11, MTRFR, C10orf53, SLC30A2, CTD-2538A21.1, IDH1, ABHD12B, ZNF37A, TMEM212, TIGD1,
KLRK1, CPEB4, CRB1, KHDC1, RP11-318I4.2, AP000295.9, ACSM2B, DNM1P51, BMS1P17, FRK, CHD9, SARS1, LILRB4, CYSLTR1, RP4-635E18.9, ZNF292, SUCLG2P4, AC131263.1, SMARCAD1, ZMYM2, KLRD1, CCDC169, CLN5, KAT6B, OGFOD3,
UGT2A1, VPS13B, PAFAH1B2, MYO1G, TPTE2P2, MCOLN3, ABCC9, CENPC, SEPTIN7, SETBP1, TMEM182, SPACA1, H3-3B, AC096949.1, ZC3H11D, SAG, CCDC122, RP11-113I24.1, GPR137C, LDHBP3, ATP8B3, SULT1B1, SOX11, RP11-386I23.1, ASCC1,
PDS5B, GALR1, TAC4, ARF6, MAB21L4, VNN3P, ZNF333, SCLT1, SOX4, FER, CTC-490E21.12, LRRC49, DCUN1D4, PTPRVP, ABCA17P, FAM228B, SEPTIN2P1, ANKRD12, NOL10, ORC4, SFT2D2, TAOK3, MYLK3, TRIM49C, MTERF1

Transcription factor: ZNF836 (zinc finger protein 836)
